Gene group: Sialyltransferases
Species: Homo sapiens
Database: HGNC gene groups
Description: Sialyltransferases are a subset of glycosyltransferases that catalyze the transfer of sialic acid (Sia) residues from an activated sugar donor (CMP-βNeu5Ac, CMP-βNeu5Gc, CMP-βKdn) to the hydroxyl group at the terminal non reducing position of Gal, GlcNAc, GalNAc or Sia monosaccharides of glycoconjugate acceptors (glycoproteins or glycolipids) leading to the formation of α2-3, α2-6 or α2-8 glycosidic linkages. Animal sialyltransferases are gathered in a unique group of the CAZy classification (GT#29). Within this group, four families are distinguished based on the glycosidic linkage formed and the monosaccharide acceptor (ST3Gal, ST6Gal, ST6GalNAc and ST8Sia).
Identifier: HGNC group 438
Parent terms: subgroup of Glycosyltransferases

Members (20):
- ST6GALNAC6 (ST6 N-acetylgalactosaminide alpha-2,6-sialyltransferase 6)
- ST6GALNAC5 (ST6 N-acetylgalactosaminide alpha-2,6-sialyltransferase 5)
- ST8SIA5 (ST8 alpha-N-acetyl-neuraminide alpha-2,8-sialyltransferase 5)
- ST8SIA3 (ST8 alpha-N-acetyl-neuraminide alpha-2,8-sialyltransferase 3)
- ST3GAL6 (ST3 beta-galactoside alpha-2,3-sialyltransferase 6)
- ST8SIA4 (ST8 alpha-N-acetyl-neuraminide alpha-2,8-sialyltransferase 4)
- ST6GALNAC3 (ST6 N-acetylgalactosaminide alpha-2,6-sialyltransferase 3)
- ST8SIA1 (ST8 alpha-N-acetyl-neuraminide alpha-2,8-sialyltransferase 1)
- ST8SIA6 (ST8 alpha-N-acetyl-neuraminide alpha-2,8-sialyltransferase 6)
- ST6GALNAC1 (ST6 N-acetylgalactosaminide alpha-2,6-sialyltransferase 1)
- ST3GAL3 (ST3 beta-galactoside alpha-2,3-sialyltransferase 3)
- ST6GALNAC2 (ST6 N-acetylgalactosaminide alpha-2,6-sialyltransferase 2)
- ST3GAL1 (ST3 beta-galactoside alpha-2,3-sialyltransferase 1)
- ST8SIA2 (ST8 alpha-N-acetyl-neuraminide alpha-2,8-sialyltransferase 2)
- ST3GAL4 (ST3 beta-galactoside alpha-2,3-sialyltransferase 4)
- ST6GAL1 (ST6 beta-galactoside alpha-2,6-sialyltransferase 1)
- ST6GAL2 (ST6 beta-galactoside alpha-2,6-sialyltransferase 2)
- ST6GALNAC4 (ST6 N-acetylgalactosaminide alpha-2,6-sialyltransferase 4)
- ST3GAL2 (ST3 beta-galactoside alpha-2,3-sialyltransferase 2)
- ST3GAL5 (ST3 beta-galactoside alpha-2,3-sialyltransferase 5)
